GO term: positive regulation of mRNA metabolic process
Species: Mus musculus
Database: Gene Ontology annotations
Description: Any process that activates or increases the frequency, rate or extent of mRNA metabolic process.
Identifier: GO:1903313
Synonyms: positive regulation of mRNA metabolism; up regulation of mRNA metabolic process; up regulation of mRNA metabolism; up-regulation of mRNA metabolic process; up-regulation of mRNA metabolism; upregulation of mRNA metabolic process
Parent terms: is a positive regulation of RNA metabolic process; is a regulation of mRNA metabolic process
Regulates: positively regulates mRNA metabolic process
Child terms with annotated genes: positive regulation of mRNA processing (36); positive regulation of mRNA catabolic process (116); positive regulation of mRNA modification (1)
Aspect: biological process
Evidence codes: IEA electronic annotation

Genes annotated directly (1):
- Upf1 (UPF1 RNA helicase and ATPase): involved in, IEA

Further genes annotated to more specific terms (150):
- Adarb1 (adenosine deaminase, RNA-specific, B1)
- Ago2 (argonaute RISC catalytic subunit 2)
- Ago3 (argonaute RISC catalytic subunit 3)
- Alkbh5 (alkB homolog 5, RNA demethylase)
- Apobec1 (apolipoprotein B mRNA editing enzyme, catalytic polypeptide 1)
- Btg2 (BTG anti-proliferation factor 2)
- Caprin1 (cell cycle associated protein 1)
- Ccnb1 (cyclin B1)
- Cdc73 (cell division cycle 73, Paf1/RNA polymerase II complex component)
- Celf1 (CUGBP, Elav-like family member 1)
- Celf3 (CUGBP, Elav-like family member 3)
- Celf4 (CUGBP, Elav-like family member 4)
- CK137956 (cDNA sequence CK137956)
- Clns1a (chloride channel, nucleotide-sensitive, 1A)
- Cnot1 (CCR4-NOT transcription complex, subunit 1)
- Cnot2 (CCR4-NOT transcription complex, subunit 2)
- Cnot3 (CCR4-NOT transcription complex, subunit 3)
- Cnot4 (CCR4-NOT transcription complex, subunit 4)
- Cnot6 (CCR4-NOT transcription complex, subunit 6)
- Cnot6l (CCR4-NOT transcription complex, subunit 6-like)
- Cnot7 (CCR4-NOT transcription complex, subunit 7)
- Cnot8 (CCR4-NOT transcription complex, subunit 8)
- Cnot9 (CCR4-NOT transcription complex, subunit 9)
- Cpeb3 (cytoplasmic polyadenylation element binding protein 3)
- Cul4a (cullin 4A)
- Dazap1 (DAZ associated protein 1)
- Dcaf12 (DDB1 and CUL4 associated factor 12)
- Dcp1a (decapping mRNA 1A)
- Dcp1b (decapping mRNA 1B)
- Dcp2 (decapping mRNA 2)
- Dcps (decapping enzyme, scavenger)
- Dhx36 (DEAH-box helicase 36)
- Dis3l2 (DIS3 like 3'-5' exoribonuclease 2)
- Dnd1 (DND microRNA-mediated repression inhibitor 1)
- Eif1 (eukaryotic translation initiation factor 1)
- Eif4a3 (eukaryotic translation initiation factor 4A3)
- Eif4enif1 (eukaryotic translation initiation factor 4E nuclear import factor 1)
- Elavl1 (ELAV like RNA binding protein 1)
- Epha4 (Eph receptor A4)
- Exosc10 (exosome component 10)
- Fmr1 (fragile X messenger ribonucleoprotein 1)
- Fto (FTO alpha-ketoglutarate dependent dioxygenase)
- Fxr1 (FMR1 autosomal homolog 1)
- Fxr2 (FMR1 autosomal homolog 2)
- Gigyf2 (GRB10 interacting GYF protein 2)
- Gtpbp1 (GTP binding protein 1)
- Gtsf1 (gametocyte specific factor 1)
- Helz (helicase with zinc finger domain)
- Hmx2 (H6 homeobox 2)
- Hnrnpd (heterogeneous nuclear ribonucleoprotein D)
- Hspa8 (heat shock protein family A (Hsp70) member 8)
- Jak2 (Janus kinase 2)
- Khnyn (KH and NYN domain containing)
- Khsrp (KH-type splicing regulatory protein)
- Lmntd2 (lamin tail domain containing 2)
- Lsm1 (LSM1 homolog, mRNA degradation associated)
- Mapk8 (mitogen-activated protein kinase 8)
- Mapk9 (mitogen-activated protein kinase 9)
- Mettl14 (methyltransferase 14, N6-adenosine-methyltransferase subunit)
- Mettl16 (methyltransferase 16, N6-methyladenosine)
- Mettl3 (methyltransferase 3, N6-adenosine-methyltransferase complex catalytic subunit)
- Mex3d (mex3 RNA binding family member D)
- Mir144 (microRNA 144)
- Mir196a-1 (microRNA 196a-1)
- Mir196a-2 (microRNA 196a-2)
- Mir196b (microRNA 196b)
- Mir451a (microRNA 451a)
- Mir451b (microRNA 451b)
- Mir7578 (microRNA 7578)
- Mlh1 (mutL homolog 1)
- Mov10 (Mov10 RISC complex RNA helicase)
- Nanos1 (nanos C2HC-type zinc finger 1)
- Nanos2 (nanos C2HC-type zinc finger 2)
- Nanos3 (nanos C2HC-type zinc finger 3)
- Ncbp1 (nuclear cap binding protein subunit 1)
- Ncbp2 (nuclear cap binding protein subunit 2)
- Noct (nocturnin)
- Nup98 (nucleoporin 98)
- Nynrin (NYN domain and retroviral integrase containing)
- Obi1 (ORC ubiquitin ligase 1)
- Pabpc1 (poly(A) binding protein, cytoplasmic 1)
- Pabpn1 (poly(A) binding protein, nuclear 1)
- Pabpn1l (poly(A)binding protein nuclear 1-like)
- Pan2 (PAN2 poly(A) specific ribonuclease subunit)
- Pan3 (PAN3 poly(A) specific ribonuclease subunit)
- Parn (poly(A)-specific ribonuclease (deadenylation nuclease))
- Patl1 (protein associated with topoisomerase II homolog 1 (yeast))
- Patl2 (protein associated with topoisomerase II homolog 2 (yeast))
- Pde12 (phosphodiesterase 12)
- Pias4 (protein inhibitor of activated STAT 4)
- Piwil1 (piwi-like RNA-mediated gene silencing 1)
- Piwil2 (piwi-like RNA-mediated gene silencing 2)
- Piwil4 (piwi-like RNA-mediated gene silencing 4)
- Plekhn1 (pleckstrin homology domain containing N1)
- Pnldc1 (poly(A)-specific ribonuclease (PARN)-like domain containing 1)
- Pnpt1 (polyribonucleotide nucleotidyltransferase 1)
- Prdx6 (peroxiredoxin 6)
- Prdx6b (peroxiredoxin 6B)
- Prmt5 (protein arginine N-methyltransferase 5)
- Prpf19 (pre-mRNA processing factor 19)
- Prr5l (proline rich 5 like)
- Pum1 (pumilio RNA-binding family member 1)
- Qki (quaking, KH domain containing RNA binding)
- Rbm24 (RNA binding motif protein 24)
- Rbm33 (RNA binding motif protein 33)
- Rbmxl1 (RNA binding motif protein, X-linked like-1)
- Rbx1 (ring-box 1)
- Rc3h1 (RING CCCH (C3H) domains 1)
- Rc3h2 (ring finger and CCCH-type zinc finger domains 2)
- Rida (reactive intermediate imine deaminase A homolog)
- Rock1 (Rho-associated coiled-coil containing protein kinase 1)
- Rock2 (Rho-associated coiled-coil containing protein kinase 2)
- Rps6kb1 (ribosomal protein S6 kinase B1)
- Samd4 (sterile alpha motif domain containing 4)
- Samd4b (sterile alpha motif domain containing 4B)
- Senp1 (SUMO1/sentrin specific peptidase 1)
- Slc39a5 (solute carrier family 39 (metal ion transporter), member 5)
- Slirp (SRA stem-loop interacting RNA binding protein)
- Snrnp70 (small nuclear ribonucleoprotein 70 (U1))
- Snw1 (SNW domain containing 1)
- Stat3 (signal transducer and activator of transcription 3)
- Tardbp (TAR DNA binding protein)
- Thrap3 (thyroid hormone receptor associated protein 3)
- Tnrc6a (trinucleotide repeat containing 6a)
- Tnrc6b (trinucleotide repeat containing 6b)
- Tnrc6c (trinucleotide repeat containing 6c)
- Tob1 (transducer of ErbB-2.1)
- Tra2a (transformer 2 alpha)
- Tra2b (transformer 2 beta)
- Trim71 (tripartite motif-containing 71)
- Ttc5 (tetratricopeptide repeat domain 5)
- Tut1 (terminal uridylyl transferase 1, U6 snRNA-specific)
- Tut4 (terminal uridylyl transferase 4)
- Tut7 (terminal uridylyl transferase 7)
- Upf3a (UPF3 regulator of nonsense transcripts homolog A (yeast))
- Upf3b (UPF3 regulator of nonsense transcripts homolog B (yeast))
- Wdr77 (WD repeat domain 77)
- Ythdf1 (YTH N6-methyladenosine RNA binding protein 1)
- Ythdf2 (YTH N6-methyladenosine RNA binding protein 2)
- Ythdf3 (YTH N6-methyladenosine RNA binding protein 3)
- Zc3h12a (zinc finger CCCH type containing 12A)
- Zc3h12b (zinc finger CCCH-type containing 12B)
- Zc3h12c (zinc finger CCCH type containing 12C)
- Zc3h12d (zinc finger CCCH type containing 12D)
- Zc3hav1 (zinc finger CCCH type, antiviral 1)
- Zfp36 (zinc finger protein 36)
- Zfp36l1 (zinc finger protein 36, C3H type-like 1)
- Zfp36l2 (zinc finger protein 36, C3H type-like 2)
- Zfp36l3 (zinc finger protein 36, C3H type-like 3)
- Zfp64 (zinc finger protein 64)
